# germline cell

Organism: Drosophila melanogaster
Source: Alliance of Genome Resources curated wild-type expression
Further genes annotated only to more specific terms: 1827

Cell that can contribute DNA to the next generation. It is or may become a gamete.

Genes expressed here (242):
- wg: (adult stage, immunohistochemistry) PMID:12783796
- ck: (oogenesis stage S10, RNA in situ) PMID:19270738
- sced: (embryonic stage 15, RNA in situ); (embryonic stage 10, RNA in situ); 6 more
- CG32473: (embryonic stage 10, RNA in situ); (embryonic stage 14, RNA in situ); 6 more
- Smn: (embryonic stage 13, RNA in situ); (embryonic stage 14, RNA in situ); 2 more
- Tif-IA: (embryonic stage 12, RNA in situ); (embryonic stage 16, RNA in situ); 6 more
- superdeath: (embryonic stage 13, RNA in situ); (embryonic stage 16, RNA in situ); 6 more
- lgs: (embryonic stage 12, RNA in situ); (embryonic stage 11, RNA in situ); 2 more
- nanos: (embryonic stage 12, immunohistochemistry) PMID:7515724; (embryonic stage 15, immunohistochemistry) PMID:7515724; 8 more
- san: (embryonic stage 15, RNA in situ); (embryonic stage 14, RNA in situ); 2 more
- Glos: (embryonic stage 11, RNA in situ); (embryonic stage 10, RNA in situ); 6 more
- CG4502: (embryonic stage 13, RNA in situ); (embryonic stage 14, RNA in situ); 2 more
- Zmynd8 (Zinc finger MYND-type containing 8): (embryonic stage 16, RNA in situ); (embryonic stage 9, RNA in situ); 4 more
- egg: (embryonic stage 16, RNA in situ); (embryonic stage 14, RNA in situ); 2 more
- Prosbeta1: (embryonic stage 9, RNA in situ); (embryonic stage 10, RNA in situ)
- Desat1: (embryonic stage 12, RNA in situ); (embryonic stage 11, RNA in situ); 2 more
- baz: (adult stage, in situ reporter) PMID:12906794
- crq: (embryonic stage 10, RNA in situ); (embryonic stage 9, RNA in situ)
- RhoGAP68F: (embryonic stage 13, RNA in situ); (embryonic stage 14, RNA in situ); 2 more
- p53: (embryonic stage 12, RNA in situ); (embryonic stage 10, RNA in situ); 7 more
- PpD3: (embryonic stage 16, RNA in situ); (embryonic stage 14, RNA in situ); 4 more
- Prosalpha4: (embryonic stage 12, RNA in situ); (embryonic stage 13, RNA in situ); 6 more
- gNacalpha: (embryonic stage 15, RNA in situ); (embryonic stage 16, RNA in situ); 4 more
- bru1: (embryonic stage 14, RNA in situ); (embryonic stage 16, RNA in situ); 6 more
- Pino: (embryonic stage 14, RNA in situ); (embryonic stage 13, RNA in situ); 6 more
- flr: (embryonic stage 9, RNA in situ); (embryonic stage 14, RNA in situ); 6 more
- GstS1: (embryonic stage 13, RNA in situ); (embryonic stage 14, RNA in situ); 2 more
- PyK: (embryonic stage 10, RNA in situ); (embryonic stage 16, RNA in situ); 6 more
- CG12084: (embryonic stage 10, RNA in situ); (embryonic stage 9, RNA in situ)
- Duba: (embryonic stage 15, RNA in situ); (embryonic stage 11, RNA in situ); 6 more
- orb2 (orb2): (oogenesis stage S7, RNA in situ) PMID:21900268; (oogenesis stage S8, RNA in situ) PMID:21900268; 5 more
- Hsp83: (embryonic stage 12, RNA in situ); (embryonic stage 9, RNA in situ); 2 more
- CG11380 (uncharacterized protein): (embryonic stage 15, RNA in situ); (embryonic stage 14, RNA in situ); 6 more
- alphaTub67C: (embryonic stage 8, in situ reporter) PMID:17457927; (embryonic stage 7, in situ reporter) PMID:17457927; 1 more
- HP1D3csd: (embryonic stage 15, RNA in situ); (embryonic stage 16, RNA in situ); 2 more
- nclb: (embryonic stage, immunohistochemistry) PMID:21752937; (embryonic stage 17, RNA in situ) PMID:19855024
- CCT5: (embryonic stage 16, RNA in situ); (embryonic stage 14, RNA in situ); 6 more
- dgrn: (embryonic stage 13, RNA in situ); (embryonic stage 14, RNA in situ); 6 more
- bel: (embryonic stage 13, RNA in situ); (embryonic stage 14, RNA in situ); 2 more
- Ipo9: (embryonic stage 13, RNA in situ); (embryonic stage 16, RNA in situ); 4 more
- Gtpx (Glutathione peroxidase homolog with thioredoxin peroxidase activity): (embryonic stage 7, RNA in situ) PMID:12715897; (embryonic stage 6, RNA in situ) PMID:12715897; 3 more
- CG33217: (embryonic stage 12, RNA in situ); (embryonic stage 9, RNA in situ); 2 more
- Klp61F: (embryonic stage 17, RNA in situ) PMID:19855024
- TfIIFalpha: (adult stage, northern) PMID:15056610
- Pxt: (embryonic stage 10, RNA in situ); (embryonic stage 9, RNA in situ)
- sle: (embryonic stage 13, RNA in situ); (embryonic stage 15, RNA in situ); 2 more
- Mdh2: (embryonic stage 10, RNA in situ); (embryonic stage 13, RNA in situ); 4 more
- CG4949 (uncharacterized protein): (embryonic stage 10, RNA in situ); (embryonic stage 9, RNA in situ)
- Hsdl2: (embryonic stage 12, RNA in situ); (embryonic stage 11, RNA in situ)
- yip2: (embryonic stage 14, RNA in situ); (embryonic stage 12, RNA in situ); 4 more
- CG6693: (embryonic stage 17, RNA in situ) PMID:19855024
- RecQ4: (oogenesis stage S11, in situ reporter) PMID:18755177; (oogenesis stage S13D, in situ reporter) PMID:18755177; 21 more
- Nost: (embryonic stage 12, RNA in situ); (embryonic stage 14, RNA in situ); 6 more
- CCT3: (embryonic stage 14, RNA in situ); (embryonic stage 10, RNA in situ); 6 more
- CG11456: (embryonic stage 13, RNA in situ); (embryonic stage 15, RNA in situ); 6 more
- CG12576: (embryonic stage 16, RNA in situ); (embryonic stage 14, RNA in situ); 2 more
- prg (piragua): (embryonic stage 13, RNA in situ); (embryonic stage 14, RNA in situ); 4 more
- Nup154: (embryonic stage 16, RNA in situ) PMID:10511559; (embryonic stage 17, RNA in situ) PMID:10511559
- piwi: (embryonic stage 14, RNA in situ); (embryonic stage 11, RNA in situ); 6 more
- Prosalpha2: (embryonic stage 12, RNA in situ); (embryonic stage 10, RNA in situ); 2 more
- CG17658: (embryonic stage 16, RNA in situ); (embryonic stage 10, RNA in situ); 6 more
- osk (oskar): (embryonic stage 10, RNA in situ); (embryonic stage 9, RNA in situ); 2 more
- tll: (embryonic stage 10, RNA in situ); (embryonic stage 9, RNA in situ)
- tor (torso): (embryonic stage 13, RNA in situ); (embryonic stage 15, RNA in situ); 4 more
- stai: (embryonic stage 16, RNA in situ) PMID:20145240; (dorsal closure stage, RNA in situ) PMID:20145240; 16 more
- MESR4: (embryonic stage 16, RNA in situ); (embryonic stage 15, RNA in situ); 2 more
- BigH1: (embryonic cycle 3, immunohistochemistry) PMID:24055651; (embryonic stage 11, immunohistochemistry) PMID:24055651; 28 more
- Rs1: (embryonic stage 17, RNA in situ) PMID:19855024
- Naa80: (embryonic stage 15, RNA in situ); (embryonic stage 16, RNA in situ); 6 more
- IKKbeta: (embryonic stage 14, RNA in situ); (embryonic stage 10, RNA in situ); 6 more
- pav: (embryonic stage 14, RNA in situ); (embryonic stage 16, RNA in situ); 4 more
- Ssb-c31a: (embryonic stage 11, RNA in situ); (embryonic stage 12, RNA in situ)
- CG7115: (embryonic stage 16, RNA in situ); (embryonic stage 15, RNA in situ); 6 more
- brwl: (embryonic stage 16, RNA in situ); (embryonic stage 14, RNA in situ); 2 more
- shu (shutdown): (embryonic stage 16, RNA in situ); (embryonic stage 11, RNA in situ); 6 more
- Hmgcr: (embryonic stage, RNA in situ) PMID:9853754
- alpha-Est1: (embryonic stage 16, RNA in situ); (embryonic stage 15, RNA in situ); 2 more
- sqd: (oogenesis, in situ reporter) PMID:7684991; (adult stage, in situ reporter) PMID:7684991
- PAPLA1: (adult stage, northern) PMID:15056610
- mtd: (embryonic stage 10, RNA in situ); (embryonic stage 9, RNA in situ)
- CG3008: (embryonic stage 12, RNA in situ); (embryonic stage 15, RNA in situ); 6 more
- phr6-4: (embryonic stage 12, RNA in situ); (embryonic stage 11, RNA in situ); 2 more
- Pgant35A: (oogenesis, northern) PMID:11925450
- eIF5: (embryonic stage 9, RNA in situ); (embryonic stage 12, RNA in situ); 2 more
- Idgf4: (embryonic stage 12, RNA in situ); (embryonic stage 11, RNA in situ); 2 more
- awd: (embryonic stage 10, RNA in situ); (embryonic stage 14, RNA in situ); 6 more
- Pi3K21B: (embryonic stage 9, RNA in situ); (embryonic stage 10, RNA in situ); 6 more
- Dph5: (embryonic stage 10, RNA in situ); (embryonic stage 11, RNA in situ); 2 more
- BicD: (embryonic stage 9, RNA in situ); (embryonic stage 15, RNA in situ); 4 more
- RapGAP1: (embryonic stage 9, RNA in situ); (embryonic stage 10, RNA in situ)
- dUTPase: (embryonic stage 11, RNA in situ); (embryonic stage 15, RNA in situ); 4 more
- Naa20A: (embryonic stage 16, RNA in situ); (embryonic stage 13, RNA in situ); 2 more
- cbt: (embryonic stage 11, RNA in situ); (embryonic stage 10, RNA in situ); 2 more
- Prosalpha3: (embryonic stage 14, RNA in situ); (embryonic stage 9, RNA in situ); 6 more
- yem: (embryonic stage 10, RNA in situ); (embryonic stage 14, RNA in situ); 4 more
- ifc: (embryonic stage 15, RNA in situ); (embryonic stage 16, RNA in situ); 4 more
- mld: (embryonic stage 11, RNA in situ); (embryonic stage 12, RNA in situ)
- CG2694: (embryonic stage 9, RNA in situ); (embryonic stage 16, RNA in situ); 6 more
- qkr58E-2: (adult stage, northern) PMID:15056610
- cib: (embryonic stage 13, RNA in situ); (embryonic stage 9, RNA in situ); 6 more
- Pfas: (embryonic stage 12, RNA in situ); (embryonic stage 11, RNA in situ); 2 more
- insc (inscuteable): (embryonic stage 11, RNA in situ); (embryonic stage 12, RNA in situ)
- O-fut1: (embryonic stage 13, transcript expression) PMID:12526814
- Bx: (embryonic stage 12, RNA in situ); (embryonic stage 11, RNA in situ)
- Nasp: (embryonic stage 15, RNA in situ); (embryonic stage 14, RNA in situ); 2 more
- CG4476 (uncharacterized protein): (embryonic stage 13, RNA in situ); (embryonic stage 14, RNA in situ); 4 more
- Gapdh1: (embryonic stage 12, RNA in situ); (embryonic stage 10, RNA in situ); 6 more
- neur: (embryonic stage 12, RNA in situ); (embryonic stage 11, RNA in situ)
- tra2: (adult stage, nuclease protection assay) PMID:2116360
- CG11267 (uncharacterized protein): (embryonic stage 10, RNA in situ); (embryonic stage 9, RNA in situ)
- Nin (Ninein): (embryonic stage 9, RNA in situ); (embryonic stage 14, RNA in situ); 6 more
- Miro: (embryonic stage 11, RNA in situ); (embryonic stage 12, RNA in situ)
- mge: (embryonic stage 9, RNA in situ); (embryonic stage 10, RNA in situ)
- CG4968: (embryonic stage 13, RNA in situ); (embryonic stage 14, RNA in situ); 2 more
- Orp8: (embryonic stage 10, RNA in situ); (embryonic stage 9, RNA in situ)
- CG42390: (adult stage, northern) PMID:15056610
- Pglym78: (embryonic stage 9, RNA in situ); (embryonic stage 13, RNA in situ); 6 more
- dco: (embryonic stage 16, RNA in situ); (embryonic stage 13, RNA in situ); 2 more
- Atf6: (embryonic stage 10, RNA in situ); (embryonic stage 9, RNA in situ)
- SNCF (SoxNeuro Co-Factor): (embryonic stage 16, RNA in situ); (embryonic stage 14, RNA in situ); 2 more
- CG9330: (embryonic stage 14, RNA in situ); (embryonic stage 16, RNA in situ); 2 more
- Tailor: (embryonic stage 10, RNA in situ); (embryonic stage 12, RNA in situ); 2 more
- CG8507: (embryonic stage 16, RNA in situ); (embryonic stage 13, RNA in situ); 4 more
- GIIIspla2: (embryonic stage 12, RNA in situ); (embryonic stage 11, RNA in situ); 2 more
- tomboy20: (adult stage, northern) PMID:15304338; (spermatogenesis, northern) PMID:15304338
- Lsd-2 (Lipid storage droplet-2): (embryonic stage 15, RNA in situ); (embryonic stage 7, RNA in situ) PMID:12676093; 13 more
- CG4318: (embryonic stage 14, RNA in situ); (embryonic stage 16, RNA in situ); 4 more
- cup: (embryonic stage 9, RNA in situ); (embryonic stage 15, RNA in situ); 6 more
- msk: (embryonic stage 12, RNA in situ); (embryonic stage 9, RNA in situ); 2 more
- zpg: (embryonic stage 13, RNA in situ) PMID:11973283; (embryonic stage 13, RNA in situ); 8 more
- CG7878: (embryonic stage 14, RNA in situ); (embryonic stage 16, RNA in situ); 4 more
- CtsK1: (embryonic stage 11, RNA in situ); (embryonic stage 12, RNA in situ); 6 more
- CCT6: (embryonic stage 10, RNA in situ); (embryonic stage 9, RNA in situ)
- ZnT49B: (embryonic stage 12, RNA in situ); (embryonic stage 10, RNA in situ); 2 more
- Hsp26 (Heat shock protein 26): (embryonic stage 11, RNA in situ); (embryonic stage 9, RNA in situ); 6 more
- CG14545: (embryonic stage 12, RNA in situ); (embryonic stage 9, RNA in situ); 6 more
- CG5292: (embryonic stage 15, RNA in situ); (embryonic stage 9, RNA in situ); 4 more
- scu: (embryonic stage 12, RNA in situ); (embryonic stage 16, RNA in situ); 4 more
- Hsp27: (embryonic stage 9, RNA in situ); (embryonic stage 16, RNA in situ); 6 more
- spir: (embryonic stage 16, RNA in situ); (embryonic stage 15, RNA in situ); 6 more
- CG17752 (uncharacterized protein): (embryonic stage 9, RNA in situ); (embryonic stage 10, RNA in situ)
- Prosalpha6 (Proteasome alpha6 subunit): (embryonic stage 15, RNA in situ); (embryonic stage 12, RNA in situ); 4 more
- CG10462: (embryonic stage 10, RNA in situ); (embryonic stage 9, RNA in situ); 2 more
- Uev1A: (embryonic stage 14, RNA in situ); (embryonic stage 9, RNA in situ); 4 more
- mael: (embryonic stage 10, RNA in situ); (embryonic stage 12, RNA in situ); 8 more
- dlg1: (oogenesis, immunohistochemistry) PMID:15056617; (adult stage, immunohistochemistry) PMID:15056617
- trol (terribly reduced optic lobes): (embryonic stage 12, RNA in situ); (embryonic stage 11, RNA in situ)
- lok: (embryonic stage 14, RNA in situ); (embryonic stage 16, RNA in situ); 6 more
- aralar1: (embryonic stage 9, RNA in situ); (embryonic stage 10, RNA in situ)
- dhd: (embryonic stage 14, RNA in situ); (embryonic stage 15, RNA in situ); 2 more
- stil: (embryonic stage 12, immunohistochemistry) PMID:10101125; (embryonic stage 16, immunohistochemistry) PMID:10101125; 10 more
- dsx: (embryonic stage 14, RNA in situ); (embryonic stage 15, RNA in situ); 2 more
- egh: (adult stage, northern) PMID:9012507; (oogenesis, northern) PMID:9012507
- Rtnl1: (oogenesis, in situ reporter) PMID:22992958
- Rnp4F: (embryonic stage 13, RNA in situ); (embryonic stage 14, RNA in situ); 2 more
- CG8915: (embryonic stage 9, RNA in situ); (embryonic stage 12, RNA in situ); 6 more
- CG9705: (embryonic stage 13, RNA in situ); (embryonic stage 16, RNA in situ); 2 more
- LysRS: (embryonic stage 10, RNA in situ); (embryonic stage 14, RNA in situ); 4 more
- Cen (Centrocortin): (embryonic stage 12, RNA in situ); (embryonic stage 16, RNA in situ); 6 more
- Treh: (embryonic stage 13, RNA in situ); (embryonic stage 14, RNA in situ); 2 more
- Prx2 (Peroxiredoxin 2): (embryonic stage 11, RNA in situ); (embryonic stage 10, RNA in situ); 3 more
- CG8319: (embryonic stage 10, RNA in situ); (embryonic stage 9, RNA in situ)
- dpn: (embryonic stage 12, RNA in situ); (embryonic stage 11, RNA in situ)
- qua: (embryonic stage 16, RNA in situ); (embryonic stage 10, RNA in situ); 5 more
- Prosbeta3: (embryonic stage 16, RNA in situ); (embryonic stage 13, RNA in situ); 6 more
- spidey: (embryonic stage 14, RNA in situ); (embryonic stage 9, RNA in situ); 4 more
- ref(2)P: (embryonic stage 11, RNA in situ); (embryonic stage 9, RNA in situ); 6 more
- CG31145: (embryonic stage 16, RNA in situ); (embryonic stage 13, RNA in situ); 2 more
- MED26: (embryonic stage 16, RNA in situ); (embryonic stage 10, RNA in situ); 6 more
- Rox8: (embryonic stage 16, RNA in situ); (embryonic stage 12, RNA in situ); 4 more
- CG17734 (uncharacterized protein): (embryonic stage 16, RNA in situ); (embryonic stage 12, RNA in situ); 6 more
- mars: (adult stage, RNA in situ) PMID:15261830
- Tmem131: (adult stage, northern) PMID:15056610
- vas: (embryonic stage 15, RNA in situ); (embryonic stage 14, RNA in situ); 12 more
- Echs1: (embryonic stage 10, RNA in situ); (embryonic stage 9, RNA in situ)
- Cam: (embryonic stage 11, RNA in situ); (embryonic stage 12, RNA in situ); 6 more
- CG13204: (embryonic stage 10, RNA in situ); (embryonic stage 9, RNA in situ)
- ovo: (embryonic stage 17, in situ reporter) PMID:7748792
- p120ctn: (oogenesis, immunohistochemistry) PMID:12551951
- Tao: (embryonic stage 15, RNA in situ); (embryonic stage 11, RNA in situ); 6 more
- Moe: (embryonic stage 13, RNA in situ); (embryonic stage 16, RNA in situ); 4 more
- Prip: (adult stage, northern) PMID:15056610
- RanGAP: (embryonic stage 17, RNA in situ) PMID:19855024
- CG42232: (embryonic stage 9, RNA in situ); (embryonic stage 11, RNA in situ); 2 more
- metro: (embryonic stage 14, RNA in situ); (embryonic stage 16, RNA in situ); 2 more
- Sod1 (Superoxide dismutase 1): (embryonic stage 10, RNA in situ); (embryonic stage 13, RNA in situ); 6 more
- robo1: (embryonic stage 14, immunohistochemistry) PMID:21377458; (embryonic stage 15, immunohistochemistry) PMID:21377458; 1 more
- CG12948: (embryonic stage 12, RNA in situ); (embryonic stage 11, RNA in situ); 2 more
- Reph: (embryonic stage 14, RNA in situ); (embryonic stage 16, RNA in situ); 2 more
- wisp (wispy): (embryonic stage 10, RNA in situ); (embryonic stage 9, RNA in situ)
- Tre1: (embryonic stage 14, RNA in situ); (embryonic stage 11, RNA in situ); 6 more
- CG11555: (embryonic stage 10, RNA in situ); (embryonic stage 9, RNA in situ)
- CG8726: (embryonic stage 12, RNA in situ); (embryonic stage 9, RNA in situ); 2 more
- pths: (embryonic stage 17, RNA in situ) PMID:19855024
- Mcad: (embryonic stage 15, RNA in situ); (embryonic stage 13, RNA in situ); 4 more
- Imp: (adult stage, in situ reporter) PMID:18820448
- stc (shuttle craft): (embryonic stage 10, RNA in situ); (embryonic stage 9, RNA in situ)
- ACXD: (embryonic stage 16, RNA in situ); (embryonic stage 13, RNA in situ); 2 more
- CG34310: (embryonic stage 14, RNA in situ); (embryonic stage 11, RNA in situ); 6 more
- CG8209: (embryonic stage 14, RNA in situ); (embryonic stage 15, RNA in situ); 2 more
- CG12592 (uncharacterized protein): (embryonic stage 15, RNA in situ); (embryonic stage 13, RNA in situ); 2 more
- Gcna: (embryonic stage 10, RNA in situ); (embryonic stage 9, RNA in situ); 2 more
- Smox: (embryonic stage 12, RNA in situ); (embryonic stage 9, RNA in situ); 2 more
- Kots: (embryonic stage 11, RNA in situ); (embryonic stage 15, RNA in situ); 6 more
- robo2: (embryonic stage 15, immunohistochemistry) PMID:21377458; (embryonic stage 13, immunohistochemistry) PMID:21377458; 1 more
- CG30440 (uncharacterized protein): (embryonic stage 15, RNA in situ); (embryonic stage 9, RNA in situ); 6 more
- CG3919: (embryonic stage 9, RNA in situ); (embryonic stage 11, RNA in situ); 6 more
- tub: (embryonic stage 12, RNA in situ); (embryonic stage 11, RNA in situ); 2 more
- tomboy40: (adult stage, northern) PMID:15304338; (spermatogenesis, northern) PMID:15304338
- Prosalpha5: (embryonic stage 12, RNA in situ); (embryonic stage 11, RNA in situ); 6 more
- AP-2alpha: (embryonic stage 12, RNA in situ); (embryonic stage 10, RNA in situ); 2 more
- Mtpbeta: (embryonic stage 11, RNA in situ); (embryonic stage 12, RNA in situ); 2 more
- Acph-1: (adult stage, northern) PMID:15056610
- AGBE: (embryonic stage 12, RNA in situ); (embryonic stage 10, RNA in situ); 2 more
- gcl: (embryonic stage 9, RNA in situ); (embryonic stage 13, RNA in situ); 6 more
- Sry-alpha: (embryonic stage 9, RNA in situ); (embryonic stage 14, RNA in situ); 4 more
- Mov10: (embryonic stage 14, RNA in situ); (embryonic stage 15, RNA in situ); 6 more
- dpa (disc proliferation abnormal): (oogenesis, RNA in situ) PMID:7489728; (adult stage, RNA in situ) PMID:7489728
- Prat: (oogenesis stage S6, immunohistochemistry) PMID:15611171; (oogenesis stage S1, immunohistochemistry) PMID:15611171; 4 more
- ebi: (embryonic stage 9, RNA in situ); (embryonic stage 10, RNA in situ); 2 more
- CG32243: (embryonic stage 11, RNA in situ); (embryonic stage 15, RNA in situ); 6 more
- frj: (embryonic stage 13, RNA in situ); (embryonic stage 16, RNA in situ); 2 more
- Nup35 (Nucleoporin 35kDa): (embryonic stage 15, RNA in situ); (embryonic stage 13, RNA in situ); 6 more
- CG13887: (embryonic stage 12, RNA in situ); (embryonic stage 9, RNA in situ); 2 more
- pgc: (embryonic stage 12, RNA in situ); (embryonic stage 15, RNA in situ); 6 more
- c(3)G: (embryonic stage 10, RNA in situ); (embryonic stage 16, RNA in situ); 6 more
- Rel: (embryonic stage 12, RNA in situ); (embryonic stage 14, RNA in situ); 6 more
- smg: (embryonic stage 4, immunohistochemistry) PMID:22348290; (embryonic stage 5, immunohistochemistry) PMID:22348290; 8 more
- smid: (embryonic stage 11, RNA in situ); (embryonic stage 12, RNA in situ); 4 more
- Gabat: (embryonic stage 15, RNA in situ); (embryonic stage 16, RNA in situ); 6 more
- rl: (embryonic stage 10, RNA in situ); (embryonic stage 9, RNA in situ)
- Idh: (embryonic stage 12, RNA in situ); (embryonic stage 9, RNA in situ); 2 more
- Chd64: (embryonic stage 9, RNA in situ); (embryonic stage 15, RNA in situ); 4 more
- CG10979: (embryonic stage 10, RNA in situ); (embryonic stage 9, RNA in situ); 2 more
- RpL12: (adult stage, northern) PMID:15056610
- dom: (adult stage, northern) PMID:15056610
- UGP: (embryonic stage 10, RNA in situ); (embryonic stage 9, RNA in situ)
- tzn: (embryonic stage 9, RNA in situ); (embryonic stage 11, RNA in situ); 6 more
- Dgat2: (embryonic stage 13, RNA in situ); (embryonic stage 14, RNA in situ); 2 more
- CG43367: (embryonic stage 14, RNA in situ); (embryonic stage 15, RNA in situ); 4 more
- nudE: (embryonic stage 9, RNA in situ); (embryonic stage 10, RNA in situ)
- Tom70: (embryonic stage 9, RNA in situ); (embryonic stage 16, RNA in situ); 6 more

Identifier: FBbt:00004860
Parent terms: is a cell
Child terms with annotated genes: primordial germ cell (290); germline stem cell (100); gamete (1181); male germline cell (1411); female germline cell (602)
